# Cytoskeleton: other

Organism: Caenorhabditis elegans
Source: WormCat

Genes (77):
add-1, add-2, afd-1, ajm-1, allo-1, ani-2, atz-1, B0507.8, bicd-1, C27H5.2, ccar-1, deb-1, ensh-1, exc-6, exc-9, F55D12.2, farl-11, fhod-1, fnip-2, frg-1, frm-5.2, gldi-4, gsnl-1, H03A11.2, H40L08.3,
itm-2, itx-1, jph-1, kel-1, kel-3, ketn-1, kri-1, let-413, lev-11, lim-8, lim-9, lis-1, M03E7.1, mop-25.1, mop-25.2, mop-25.3, nab-1, ncam-1, nid-1, nrfl-1, nssp-46, pat-12, pnn-1, ptrn-1, R08D7.5,
R09E10.5, rsa-2, ska-1, spc-1, sqst-4, stn-2, T03G6.3, T08D2.8, T10H4.13, T10H4.4, T14A8.2, T22C1.6, tcc-1, tln-1, tmd-2, tnt-4, tofu-7, tth-1, ttn-1, unc-112, unc-45, unc-6, unc-78, unc-94, unc-97,
vet-6, viln-1
